Organism: Homo sapiens
Source: ChEA3 tissue library, heart
Content: genes co-expressed with the factor in samples of this tissue

Co-expressed genes (300):
TWF1, CLMP, COL5A2, VGLL3, ATP8B2, TRAM2, WDFY1, ASCC3, SLC38A2, ADAMTS2, MYO1B, ALDH18A1, DTD2, HTR7P1, SEC24D, COPB1, NQO1, SEC31A, LAMC1, SLC2A10, SERPINH1, SEL1L3, MINPP1, TMEM181, POLH,
EVC, SLC9D1, ATP11C, TTC8, SUMF1, SLC25A43, COL1A2, ADAM10, LRRC59, YIPF5, IKBIP, SOAT1, ATL3, G6PD, CUL4B, VASN, GLIS3, LAMB1, MYOF, ANKIB1, KIRREL1, ABCC1, EXT2, SHC1, BACE1,
POGLUT2, CYP51A1, HDLBP, PGM3, BTD, SNX25, FKBP9, DOCK7, THBS2, KIF3B, NSF, FAM114A1, TWSG1, PARP4, SURF4, MCFD2, AMOTL2, GPX8, F2R, MRC2, UGGT1, PNMA2, GALNT2, INSYN2B, BZW1P2,
RCN3, TPST1, COL6A1, CEP170P1, SEC24A, WASHC5, SUMF2, TMEM263, FN1, CAPZA1, MAP4K5, FKBP10, ATP13A3, SPATA31H1, SLC39A6, PRKCI, EFEMP1, P4HB, MPZL1, STT3A, ALDH1L2, EDEM1, TMED2, PSMD5, PAPSS2,
SHC3, TCP11L1, COL5A1, SH2D4A, TM9SF1, MAN2A1, SCRN1, SEC61A1, TXNRD1, GOLGA5, FNDC3B, FAM171B, GNG12, AC090094.1, TMEM184C, RPN2, RASA3, SEC23A, CLTC, COPG1, TRAF3, CHIC2, GTF2H1, ACLY, CDH11,
ASAP2, FKTN, JRKL, VIM, EVA1A, CA12, CEP170, TRIM37, EEF1AKMT3, THBS1, CNTNAP1, DSEL, TMEM165, EDEM3, PRKCA, CERCAM, GDF5, SLC1A1, TMSB10, FKBP14, STAT1, CRK, NIBAN2, FAS, STX2,
NAGLU, DNAI3, IL6ST, XPO6, HHIPL1, HRH1, SLC41A2, SLC71A2, STAT2, PKD2, RPN1, CNN3, STK17B, AP3B1, CALHM5, RGS20, ADAM9, GLG1, ADAM17, MTHFD1L, GLT8D1, FBN1, SLC30A7, SLC39A11, EPS8,
RAP1GDS1, RP11-686D22.7, ESYT1, FSTL1, PLA2G4A, FBLN2, SLC37A3, SCARB2, LRRC8D, LOXL2, SARDH, PIGG, TIMP1, LAMP2, DCTD, PPIB, PLOD1, BNIP3L, BZW1, TSPAN5, IL10RB, XPOT, IARS1, RAI14, AHR,
GANAB, MMP17, PDLIM2, ZMAT3, RARS1, C6orf120, LOXL1, AMMECR1, TRIM32, EHD2, ENTPD7, GGCX, TBC1D2B, PCDHGA12, DZIP1, EXT1, RASSF8, TPBG, KLHL5, NECAP2, APH1B, RP2, PI4K2B, RIC1, RUNX1,
RRBP1, AMPD2, B4GALT4, NNMT, CPD, LIMA1, CTTN, CALU, UHRF2, CAVIN1, OAT, DNAJC14, MICAL2, WDR11, OSBPL3, FLNA, TBC1D9, FZD6, ZFP69B, SVEP1, ERLIN1, GPRIN1, ATP10D, EGFR, ABC13-48559800H2.1,
PCDHGB5, LASP1, CCNYL1, SLC71A1, SLFN12, ANXA2, TOR1A, PLS3, ANKRD13A, USP32, TPM4, LPIN2, ZDHHC20, LXN, C1orf198, BOK, RAB23, ZNF425, PRRC1, STIMATE, SUSD1, SNX33, RAB8B, ADORA2B, STXBP5,
CFAP300, SSR1, CDC50A, SLC1A5, ANXA5, GLB1L, TBC1D9B, MYO1E, NEK6, GSDME, VAX2, PHEX, SERAC1, SPOCK1, ALG1, AP4E1, GALNT10, ARHGAP20, LRRC17, AXL, GLS, SPTY2D1, SH3RF1, MMP14, MID2

Transcription factor: HIF1A (hypoxia inducible factor 1 subunit alpha)
